Organism: Drosophila melanogaster
Source: Gene Ontology annotations
Aspect: biological process
Evidence codes: IEP expression pattern; IGI genetic interaction; IMP mutant phenotype

Genes annotated directly (8):
- br (broad): involved in, IMP PMID:11092806; IMP PMID:9636080
- chn (charlatan): involved in, IMP PMID:16763555
- dpp (decapentaplegic): involved in, IMP PMID:8252627
- ecd (ecdysoneless): involved in, IMP PMID:9636080
- emc (extra macrochaetae): involved in, IMP PMID:19118542; IMP PMID:23536565
- hh (hedgehog): involved in, IEP PMID:8252628; IGI with dpp PMID:8252628; IGI with hry PMID:8252628; IGI with sca PMID:8252628; 1 more
- Optix (optix): involved in, IMP PMID:23792115
- trr (trithorax-related): involved in, IGI with hh PMID:14603321; IMP PMID:14603321

GO term: progression of morphogenetic furrow involved in compound eye morphogenesis
The morphogenetic furrow is a dorsoventral indentation which sweeps anteriorly across the eye disc. Ommatidia begin to form along the furrow, resulting in a graded series of ommatidial development across the anterior/posterior axis of the disc.
Identifier: GO:0007458
Parent terms: is a animal gross anatomical part developmental process; part of compound eye morphogenesis
